filament
Homo sapiens, Harmonizome dataset GeneRIF Biological Term Annotations

Part of the stamen in a flower that supports the anther. A chainlike series of cells, as in many algae. (BRENDA Tissue and Enzyme Source Ontology, BTO_0000463)

Set type: biological term
Association: gene-biological term associations from literature-supported statements describing functions of genes
Measurement: association by literature curation

Genes (160):
KRTAP8-1, FHOD3, CDH13, FUS, KRT18, HSPB1, DAPK3, DST, TNNI1, KRT10, IL6, JUP, ACTN2, ATRX, MYH9, FBN1, MEN1, MAPRE1, NUMA1, DIAPH3, PPL, YWHAZ, ACTG1, APP, SNCA,
TPM1, CALCOCO2, ICAM1, SEPTIN7, TPM3, MTM1, TUBG1, BECN1, NEB, MTOR, RAB9A, PECAM1, PPP1R18, MYH10, CRK, RAD51B, KRT5, CDC42, PRKAA1, ATF3, TNNT2, CRYAB, SYNC, NHEJ1, KIF4A,
PDGFRA, XRCC2, CFL1, BCL10, DSP, LOX, SEPTIN9, TPM2, PRDX1, MYH7, AFAP1, PTPN1, HDAC8, GSN, TARDBP, ACTB, MYOT, RAD54L, APC, WASL, CAP1, CASP8, LMNA, MAPT, ITGB4,
ITPR1, WIPF2, HDAC6, SACK1H, ABCA1, XRCC4, BRCA2, PLEC, MAPK3, ACTC1, MSN, RAD51, DUSP12, VASP, VWF, PRKCA, IL18, DSG3, BFSP2, SSH1, RHOA, NEFL, RAD51D, TNNI3, HBG2,
GAN, NDEL1, CARD11, KRT14, GBP1, MAPRE2, CFL2, DHX58, HGF, DMC1, FBH1, AKT1, GRK3, PAK1, CARMIL1, CSRP3, REN, CORO1B, DOCK1, MAP2, GMDS, PLA2G4A, EVL, PRC1, TNC,
TNNC1, MALT1, KRT1, LMOD2, ACTR3, TRIM63, ITGB3, RAD51C, DES, BLM, GFAP, KRT8, ACTR2, SYNM, MYBPC3, COBL, SEPTIN11, MAPKAPK2, TMOD3, PRDX4, TMOD1, MAPK1, MYO6, INA, VIM,
S100A4, SFTPA1, MYO10, PFN1, AKT2, PRKACA, BCAR1, CDK1, HMOX1, ITGAV
